Organism: Xenopus tropicalis
Source: Alliance of Genome Resources disease annotations
Evidence codes: IEA electronic annotation

Associated genes (2):
- kansl1 (KAT8 regulatory NSL complex subunit 1): implicated via orthology, IEA based on KANSL1 (Hsa), Kansl1 (Mmu), nsl1 (Dme)
- LOC100491917 (KAT8 regulatory NSL complex subunit 1): implicated via orthology, IEA based on nsl1 (Dme)

Disease: Koolen de Vries syndrome
A syndrome that is characterized by developmental delay, intellectual disability, muscle weakness (hypotonia), epilepsy, distinctive facial features and congenital malformations of the heart, urogenital tract and the central nervous system, and has material basis in either a chromosome 17 (17q21.31) microdeletion or a mutation in the KANSL1-gene.
Identifier: DOID:0050880
Synonyms: 17q21.31 deletion syndrome; 17q21.31 microdeletion syndrome; chromosome 17q21.31 deletion syndrome; Chromosome 17q21.31 Microdeletion Syndrome; KANSL1-related condition; KANSL1-related intellectual disability syndrome
Parent terms: is a autosomal dominant intellectual developmental disorder; is a chromosomal deletion syndrome; is a Multiple Abnormalities
